# neuronal stem cell division

Organism: Homo sapiens
Source: Harmonizome dataset GO Biological Process Annotations 2015
Set type: biological process

The self-renewing division of a neuronal stem cell. (Gene Ontology, GO_0036445)

Genes (7):
- DCT (dopachrome tautomerase)
- FGFR2 (fibroblast growth factor receptor 2)
- ASPM (assembly factor for spindle microtubules)
- NUMBL (NUMB like endocytic adaptor protein)
- NUMB (NUMB endocytic adaptor protein)
- FGFR1 (fibroblast growth factor receptor 1)
- LEF1 (lymphoid enhancer binding factor 1)

Link: http://amigo.geneontology.org/amigo/term/GO:0036445
